ZNF10 (Homo sapiens): relations recorded in curated interaction databases

ZNF10 interacts with BMI1 (IntAct) [PMID 34316702]; CARD10 (IntAct/BioGRID) [PMID 32296183]; CBX3 (BioGRID) [PMID 20176155]; FMR1 (IntAct) [PMID 31413325]; HDAC6 (BioGRID) [PMID 33961781]; NDEL1 (IntAct/BioGRID) [PMID 17043677, 31413325]; NES (BioGRID) [PMID 33961781]; PACSIN2 (BioGRID) [PMID 33961781]; SETD2 (BioGRID) [PMID 33961781]; SRY (BioGRID) [PMID 19850934]; TRIM24 (BioGRID/HPRD) [PMID 9016654]; TRIM28 (IntAct/BioGRID/HPRD) [PMID 8769649, 9016654, 10022127, 10653693, 10748030, 17512541 and 5 more]; USP34 (BioGRID) [PMID 33961781]; ZNF274 (BioGRID) [PMID 17512541].